# regulation of DNA repair

Organism: Saccharomyces cerevisiae S288C
Source: Gene Ontology annotations
Aspect: biological process
Evidence codes: IBA biological aspect of ancestor; IGI genetic interaction; IMP mutant phenotype; NAS non-traceable author statement

Any process that modulates the frequency, rate or extent of DNA repair.

Genes annotated directly (5):
- ASF1 (nucleosome assembly factor ASF1): involved in, NAS PMID:27222517
- HRR25 (serine/threonine protein kinase HRR25): involved in, IBA
- MGS1 (ssDNA-dependent ATPase MGS1): involved in, IGI with RAD6 PMID:16809783
- RAD53 (serine/threonine/tyrosine protein kinase RAD53): involved in, NAS PMID:27222517
- RPN4 (stress-regulated transcription factor RPN4): involved in, IMP PMID:11027285; IMP PMID:20376190

Complexes and other annotated entities (1):
- RAD53-ASF1 complex: involved in, NAS PMID:27222517

Further genes annotated to more specific terms (30):
MPH1 LEO1 SPT4 SHU1 PSY3 RTF1 HMO1 PAF1 PPH3 BDF1 SPP382 TEN1 CDC73 RAD55 HHO1 MEC1 RAD57 SPT5 CDC13 PSY2 POL30 LCD1 IXR1 SRS2 CTR9
SHU2 STN1 CDC28 CSM2 RTT109

Identifier: GO:0006282
Parent terms: is a regulation of DNA metabolic process; is a regulation of cellular response to stress
Regulates: regulates DNA repair
Child terms with annotated genes: negative regulation of DNA repair (4); positive regulation of DNA repair (15); regulation of single strand break repair (6); regulation of double-strand break repair (15); regulation of nucleotide-excision repair (8)
